Organism: Macaca mulatta
Source: Gene Ontology annotations
Aspect: molecular function
Evidence codes: IEA electronic annotation

Genes annotated directly (1):
- PTGDR2: enables, IEA

GO term: prostaglandin J receptor activity
Combining with prostaglandin J (PGJ(2)), a metabolite of prostaglandin D (PGD(2)) to initiate a change in cell activity.
Identifier: GO:0001785
Synonyms: PGJ(2) receptor activity
Parent terms: is a prostaglandin receptor activity
